invasive cancer
Homo sapiens, DisGeNET, all sources

UMLS: C0677898
Class: Neoplastic Process

Score 0.1 to 0.3 (2):
TP53 PDXP

Score below 0.1, mostly text-mined (144):
CDKN2A, ERBB2, BRCA1, EGFR, ESR1, CCND1, CA9, CISH, FHIT, AKT1, BRCA2, CDKN1A, CTNNB1, HIF1A, KRAS, MET, MSH2, MT-CO2, MYC, PTGS2, TERC, TNF, VEGFA, WWOX, MMP26,
MTCO2P12, H3P10, SERPINA3, ACHE, AIC, ASPH, BCHE, BCL2, BNIP3, BRAF, RUNX3, CD19, MS4A1, CDH3, CHI3L1, CKS2, COX8A, CPOX, CSF1, DAB2, E2F3, EEF1A1, F2, FGF2, FGF3,
FGF13, FGFR1, FGFR3, FGFR4, MTOR, GSTM1, MSH6, HLA-DQA1, HRAS, ICAM1, CXCL8, PDX1, LCN2, SMAD4, MAOA, MBL2, MCM2, MCM7, MDM2, MMP1, MMP2, MMP11, MPG, MYBL2, NBN,
NHS, NME1, NOS3, NOTCH1, SERPINE1, PAX1, PECAM1, PGR, PIK3CA, PMS2, MASP1, KLK10, PTGER4, PYGM, RAN, RET, RYR2, S100A1, S100A8, S100B, SCT, CCL2, SHH, SLC2A1, SNAI1,
SPP1, SRC, AURKA, MAP3K7, TIMP4, NR2C2, TWIST1, UBE3A, WNT7B, CXCR4, PDHX, MFAP5, SOCS1, CD163, COX5A, PTGES, MVP, HYOU1, POSTN, MASP2, PLK2, HPSE, RASSF1, FAN1, MKRN1,
UHRF1, KRT20, IMP3, NLRP2, SLC12A9, INTS2, PCDH10, MRTFA, HPSE2, MMP25, NANOG, KMT5C, AZIN2, MAPK15, SCAI, GADL1, MIR29A, MIR34A, CCR2
